Organism: Homo sapiens
Source: Harmonizome dataset HPO Gene-Disease Associations
Set type: phenotype
Association: gene-phenotype associations by mapping disease genes to disease phenotypes
Measurement: association by data aggregation

Genes (7):
GCDH, MCCC1, MCEE, MMAA, MMAB, NR3C1, OXCT1

Gene list: ketonuria
High levels of ketone bodies in the urine. (Human Phenotype Ontology, HP_0002919)
Link: http://compbio.charite.de/hpoweb/showterm?id=HP:0002919
